Organism: Homo sapiens
Source: GenCC gene-disease validity submissions

Genes (1):
- KLF4 (KLF transcription factor 4): moderate (autosomal dominant, Ambry Genetics)

Disease: epidermal disease
Identifier: MONDO:0019268
